Set: PMC3724450-NIHMS484220-supplement-2.xls-4h 2Fold Up Genes H358-Symbol
Species: Homo sapiens
Database: Enrichr library Rummagene signatures
Study: PMC3724450
Set type: gene sets mined from supplementary tables of open-access papers
Resource: https://rummagene.com/

Labelled up (157):
ABCB6, ABHD14B, ACKR3, ADAM8, ADM, AGAP1, AKAP12, ANGPTL4, ANKRD37, ANKZF1, ANLN, APAF1, ARMC5, ARRDC3, ARTN, B3GNT4, BBX, BHLHE40, BIK, BMPR2, BNIP3, BNIP3L, BTG1, BZW1, CCNG2,
CEP350, CIC, CILK1, CISD1, CITED2, CLIP4, COL6A1, CTDSP1, DAAM1, DDIT4, DDIT4L, DEPP1, DIPK2A, DLGAP4, DMTF1, DNAJB2, DUSP1, EGLN1, EGLN3, EGR1, ENO2, EP300, ERO1A, ERRFI1, ETS1,
FAM13A, FAM162A, FBXL16, FGFRL1, FOS, GAA, GBE1, GLRX, HBEGF, HELZ, HILPDA, HK2, HMOX1, IGFBP3, IL1RAP, INSIG2, IQGAP1, IRS2, KDM3A, KDM4B, KDM5B, KLF4, LDOC1, LIF, LOX,
LRAT, LRRFIP1, MAFF, MAP3K11, MAPK7, MAPK8IP3, MIDEAS, MKNK2, MNT, MXD1, NCOR2, NDRG1, NFIL3, NUDT18, P4HA1, PAG1, PDGFB, PEX11A, PFKFB3, PFKFB4, PFKL, PFKP, PKM, PKP3, PLEC,
PLIN2, PLOD2, PM20D2, PPARD, PPFIA4, PPIL2, PPME1, PPP1R13L, PPP1R3C, PRDM1, PRR7, PTPRR, RAB20, RAPGEF6, RBPJ, RIMKLA, RNF122, RNF24, RNH1, SACK1A, SAP30, SAV1, SEMA4B, SERTAD1, SLC16A3,
SLC25A36, SLC2A1, SLC2A14, SLC2A3, SLC35E1, SLCO4A1, SOWAHC, SP5, SPAG4, SRRT, STC1, STC2, TBC1D4, TGFA, TGM2, TLCD3A, TMEM245, TMEM45A, TNFRSF10A, TNFRSF10B, TNFRSF10C, TNFRSF10D, TSR1, TTYH3, UCN2,
WSB1, YEATS2, ZNF23, ZNF318, ZNF395, ZNF580, ZNF654
